isolated elevated serum creatine phosphokinase levels
Homo sapiens, DISEASES (Jensen lab), knowledge channel; confidence from 1 to 5

An inherited metabolic disorder characterized by elevated serum creatine kinase levels in the absence of muscle weakness or other symptoms that has material basis in in some cases in heterozygous mutation in the CAV3 gene on chromosome 3p25.3.

Identifier: DOID:0111338
Synonyms: CPK, ELEVATED SERUM; Creatine Phosphokinase, Elevated Serum; idiopathic hyperCKemia; isolated hyperCKemia
Parent terms: is a autosomal dominant disease; is a inherited metabolic disorder

Genes annotated directly (1):
- CAV3 (caveolin 3): confidence 5, MedlinePlus
